Atkin Syndrome
Rattus norvegicus, Rat Genome Database disease ontology annotations

Identifier: DOID:9004603
Synonyms: Atkin-Flaitz-Patil-Smith syndrome; Atkin-Flaitz syndrome; X-linked mental retardation, Atkin type; X-linked mental retardation, nonspecific; X-linked mental retardation, nonspecific, type 1; X-linked mental retardation syndrome, Atkin type
Parent terms: is a syndrome; is a X-Linked Intellectual Developmental Disorders
Evidence codes: ISO sequence orthology

Genes annotated directly (1):
- Iqsec2 (IQ motif and Sec7 domain ArfGEF 2): ISO from ClinVar PMID:16199547
